LHX3 (LIM homeobox 3)
Homo sapiens, ChEA3 tissue library, pancreas

Content: genes co-expressed with the factor in samples of this tissue

Co-expressed genes (300):
SYCE2, KCMF1, ADAM11, CHD5, DDX21, RBM3, FAM199X, C1QL4, SMIM45, TXNDC2, PRDM12, SLC45A1, HAPLN2, FBXO45, ALX4, NUP98, UBA2, NUP155, GMPS, KPNA4, HSPA4, ARMC12, RNF182, NEU3, DLX4,
YES1, RASSF8, HSPA9, PRRT4, RGMB, SBK3, KRR1, TOPBP1, ERCC6L, ETF1, ECT2, C12orf56, GBX2, PGAM5, TTC9B, DENND5B, GNL2, DLX1, DESI2, AC012358.4, SPEM2, RP11-178C3.8, MYPN, DLX2, KCNJ12,
LRRC47, WDR43, KLF16, SCML2, TTL, PRAME, ALYREF, DUXAP8, CYP4F22, ASS1P12, ISM2, GABRD, NOLC1, PABPN1L, NF2, POFUT1, RUMY4, HOXB8, NRG2, CCT6A, PKD1L1, GOLGA8H, CSPG5, ELMOD1, GARS1,
GPR156, ERRFI1, EMD, OPA1, EIF4H, DDN, QTRT2, VIM, PMS2CL, FOXK1, RNF216, GTF3C3, RP11-603B24.2, GUCA1B, AC026954.6, RET, DKC1, EIF3B, GRIN2C, LRP8, HCN2, GATA2, RUMY2, TGFBRAP1, MCOLN2,
TRIP12, PITX3, NPAS1, NAA25, BUB1, RUMY1, CHEK2, FAM53A, ATP8B3, RP11-45M22.4, LRFN1, WDR75, GJC1, NCEH1, NDC1, NSUN2, RGS20, CARS1, AC069282.6, USP39, IPO7, ANLN, P2RX5, VMA21, VAX1,
DKKL1, ZBTB24, GNA12, C5orf22, RRN3, HOXB13, GPSM2, BNIP3P11, WDR35, PRRX2, SLC35F2, POLR1E, EPOP, FBXO10, ARHGAP11A, TCP1, NPM1, FUBP3, WDR26, SUPV3L1, ICAM5, CYB5B, RGS9BP, RSPO4, CKM,
TMEM201, ELK1, DEPDC1, SPACDR, PRMT3, TTK, B4GALNT1, TAF4B, CTDSPL2, CHEK1, CENPI, CFAP97, GNE, NFKBIB, FBXO17, SLC7A5P1, DHX33, HTR6, YKT6, YWHAQ, OSR1, FUT5, BUB1B, CD109, CCNP,
MYBL1, LA16C-60H5.7, PAXIP1, RP11-216L13.21, CTDP1, CSNK2A1, CDCA7, UTP15, CEP55, UBE2G1, MELK, HSP90AB1, CABYR, SPRED2, CBX3P2, ZIC5, CCZ1B, CROCCP1, ETV5, RBM24, SYNCRIP, WDR45B, RP11-496I2.5, SGTA, HASPIN,
PNO1, KCNIP3, CCT4, MGAT5B, CENPH, FSD1, CBX3, ZNF639, MED29, FOXK2, CBL, SPEM1, ABCG4, ANAPC1, RP11-259G18.1, RBMX, NRIP3, SH2D5, CEND1, NKRF, PHF13, GRK1, NAA50, PCOLCE2, TPX2,
RRP12, NDC80, MSH2, PRR35, SNX18P7, GPRIN1, OSTCP1, CDC27, AMD1, EID2, AKT2, GOLGA8K, ENTR1, AIRIM, MYBBP1A, NUCLEOLIN, RSL1D1, TYMS, CCZ1, RP11-573D15.1, CTAGE7P, KIF4A, RP13-685P2.7, AC010900.2, FAM168B,
BEGAIN, ZNF878, GTF3C4, CNN2P9, LRRC3C, GPAT3, OLA1, PPAT, SMS, TUBB8P2, MCTS2, LAS1L, DDIAS, LRPPRC, STX1B, GCFC2, ANP32E, TIMM50, KREMEN2, SLC4A7, FBXO11, ABC13-48559800H2.1, RP11-146E13.5, HS2ST1, NEMP1,
ZNF780A, SUPT5H, TRIP13, ZMYM1, PDE10A, EIF5A2, KIF2C, SPRY4, ESX1, STIL, TSR1, IL13, THAP4, QSOX2, ZNF354A, COL6A4P1, CCDC63, HMX3, EFCAB9, HSPD1, ZDHHC18, FXR1, FAF2, ALAS1, POLR1A
